Organism: Drosophila melanogaster
Source: FlyBase phenotype annotations (phenotypic class, or the anatomical structure affected)

Genes whose perturbation gives this phenotype (7):
- dnc (dunce): Pde4<unspecified> PMID:12040051
- Drp1 (Dynamin related protein 1): Drp1<1> (adult stage, somatic clone) PMID:31101394; Drp1<2> (adult stage, somatic clone) PMID:31101394
- gfzf (GST-containing FLYWCH zinc-finger protein): gfzf<541> (adult stage, somatic clone) PMID:31101394
- Lkr (Leucokinin receptor): Lkr<GAL4::VP16> (adult stage) PMID:30457986
- Marf (Mitochondrial assembly regulatory factor): Marf<J> (adult stage, somatic clone) PMID:31101394
- robo2 (roundabout 2): robo2<X123> PMID:14973268
- rut (rutabaga): Adcy1<unspecified> PMID:12040051

Phenotype: cell body
The cell body of a neuron, containing the nucleus.
Identifier: FBbt:00005107
Parent terms: is a cell component; part of neuron
